Organism: Homo sapiens
Source: Harmonizome dataset CTD Gene-Chemical Interactions
Set type: chemical
Association: gene-chemical associations by manual literature curation
Measurement: association by literature curation

Genes (19):
- ABCB1 (ATP binding cassette subfamily B member 1)
- ABCB11 (ATP binding cassette subfamily B member 11)
- ABCC1 (ATP binding cassette subfamily C member 1 (ABCC1 blood group))
- ABCC2 (ATP binding cassette subfamily C member 2)
- ADIPOQ (adiponectin, C1Q and collagen domain containing)
- ALB (albumin)
- ATF6 (activating transcription factor 6)
- CASP9 (caspase 9)
- CYBB (cytochrome b-245 beta chain)
- CYP3A4 (cytochrome P450 family 3 subfamily A member 4)
- HSPA5 (heat shock protein family A (Hsp70) member 5)
- IL6 (interleukin 6)
- INS (insulin)
- LPL (lipoprotein lipase)
- NOTCH4 (notch receptor 4)
- SLCO1A2 (solute carrier organic anion transporter family member 1A2)
- SOD2 (superoxide dismutase 2)
- TJP1 (tight junction protein 1)
- TNF (tumor necrosis factor)

Set: Saquinavir
Link: http://ctdbase.org/detail.go?type=chem&acc=D019258
